micronucleophagy: absent (sirolimus)
Saccharomyces cerevisiae S288C, Saccharomyces Genome Database phenotype annotations

Parent terms: is a micronucleophagy: absent

Genes whose perturbation gives this phenotype (5):
- VPS24 (ESCRT-III subunit protein VPS24): null, classical genetics, abolition of free GFP production using a Nop1-GFP processing assay, demonstrating the requirement fo PMID:39642706
- VPS27 (ESCRT-0 subunit protein VPS27): null, classical genetics, abolition of free GFP production using a Nop1-GFP processing assay, demonstrating the requirement fo PMID:39642706
- VPS28 (ESCRT-I subunit protein VPS28): null, classical genetics, abolition of free GFP production using a Nop1-GFP processing assay, demonstrating the requirement fo PMID:39642706
- VPS36 (ESCRT-II subunit protein VPS36): null, classical genetics, abolition of free GFP production using a Nop1-GFP processing assay, demonstrating the requirement fo PMID:39642706
- VPS4 (AAA family ATPase VPS4): null, classical genetics, abolition of free GFP production using a Nop1-GFP processing assay, demonstrating that ESCRT is requ PMID:39642706
